Organism: Mus musculus
Source: miEAA, miRWalk GO mature

microRNAs (3):
mmu-miR-19b-3p, mmu-miR-223-3p, mmu-miR-301b-3p

microRNA set: GO0046642 negative regulation of alpha beta t cell proliferation
